Organism: Homo sapiens
Source: LncTarD

Negatively regulated targets (2):
- miR-141-3p: Intrahepatic cholangiocarcinoma, sponge, cell proliferation(+);cell invasion(+); PMID 33552968
- miR-27a-3p: Intrahepatic cholangiocarcinoma, sponge, cell proliferation(+);cell invasion(+); PMID 33552968

Regulator (lncRNA or gene): lncRNA-PAICC
